CSMD2 (Homo sapiens): relations recorded in curated interaction databases

CSMD2 interacts with ABL1 (IntAct) [PMID 17474147]; CRK (IntAct) [PMID 17474147]; DISC1 (IntAct) [PMID 31413325]; FYN (IntAct) [PMID 17474147]; MBD2 (BIND) [PMID 14633992]; MDH1 (IntAct/BioGRID) [PMID 30021884]; MYC (IntAct) [PMID 21150319]; NCK1 (IntAct) [PMID 17474147]; NR3C1 (BioGRID) [PMID 31182584]; PLCG1 (IntAct) [PMID 17474147]; RIGI (BioGRID) [PMID 32513696]; RNF123 (BioGRID) [PMID 29676528].